ZNF581 (zinc finger protein 581)
Homo sapiens, ChEA3 tissue library, other lower GI

Content: genes co-expressed with the factor in samples of this tissue

Co-expressed genes (300):
GPX7, PEMT, SNHG32, LINC02572, PRAF2, RP11-196G11.1, VAMP5, NOB1, TMED1, IFI27L2, CAVIN3, COX7A1, DCTN3, RAB24, HCFC1R1, RAMP1, NPM3, LDOC1, UBXN1, MRPL11, RPS15A, RARRES2, BAD, CLEC11A, RPS23,
F10, SYNGR1, FXYD1, HAAO, CUEDC2, MYG1, C12orf57, MRPS24, A1BG, SUPT4H1, SNAP47, NFKBIL1, YIF1A, MRPS6, ERCC1, AC012314.1, AC012314.2, AC012314.3, AC012314.4, AC012314.5, AC012314.6, EMP3, AP2S1, LAGE3, NRM,
DDAH2, CUTA, NTMT1, SEC61B, RP11-231P20.6, ISOC2, DNAJC4, IFITM1, NUDT1, AC007325.4, RPL39L, RPP25L, WDR83OS, RPS5, R3HCC1, RPS27, NUBP2, ADISSP, RPL18, SELENOM, DNAJC30, LSM2, RABAC1, RHOG, NSMCE1,
POP5, RBP1, SWI5, STOML2, LSM10, WBP1, TCEA2, UQCRH, ECSIT, JAGN1, BABAM1, DRAP1, NHP2, UBL7, MLST8, RAB34, TIMM13, FLYWCH2, FKBP11, ATP5PO, MPV17, RPLP1, SNRPD2, ST6GALNAC4, NXT1,
ELOF1, COPS9, TMEM256-PLSCR3, STX10, EIF3G, CZIB, RPS13, USE1, PIN1, MANBAL, RNASEH2C, EXOSC1, DPM2, ATOX1, PSMB5, COMMD6, RPL30, PNKD, FUOM, NBDY, ATRAID, POU2AF3, FKBP7, RTL8A, STX8,
PDLIM4, NAXE, POLR2G, LY6E, APOBEC3C, FAH, RPS8, PPIH, NPC2, BCL2L12, C19orf48P, BACC1, SIVA1, UROD, CDK4, TXN2, SF3A2, TMEM222, ABHD8, NDUFS3, RPS17, LRPAP1, HAX1, SSR2, POLR2F,
UQCC2, ARL2, RPL24P4, MRPL17, NDUFAF2, BEX3, MRPS14, LAMTOR4, ACD, MDK, CKLF, RBMX2, RNF25, PDLIM2, PRDX2, AIP, PPP1R14A, PRMT1, CHID1, GET3, MRPS11, BCKDHA, NTHL1, LAMTOR1, RPL29,
TMEM14A, SNAPC2, ERGIC3, RPL35A, PRDX4, TSSC4, FIBP, RP11-108M9.5, NDUFAF3, TSPAN4, HDDC2, EEFSEC, RNASEK, DNPH1, PAM16, SDHAF1, NPRL2, PSMB7, CCS, APEX1, SELENOH, RPL8, BTF3, GSTM5, PTN,
EXOSC5, B3GAT3, CCDC28B, RTL8B, FIS1, C14orf119, GPR137, MRPL51, ALKBH4, TMEM9, SNX17, FZD2, SERPINF1, BBLN, EXOSC7, TADA3, PARK7, JOSD2, RPL24, RTN2, DNAJC19, EEF1AKMT1, RPL18A, DMAC1, AC027612.6,
RTL8C, APBB1, SGF29, MAD2L2, TGFB1I1, RPL19, PSMD8, RPS12, GARIN5A, COMMD1, RPL7AP8, CDC42EP2, TOMM7, TMEM14C, PFDN5, MRPL43, TOMM6, TMEM39B, SRRM3, AP2A1, MRPL34, IDH3G, SEZ6L2, CSNK2B, EIF3K,
RWDD1, AC009133.22, SCAND1, RP11-195F19.5, UXT, PLTP, NDUFA11, IFITM2, ALKBH2, COPS6, SPCS1, TMEM204, GALK1, NABP2, CCDC124, THYN1, ECE2, TMEM256, SNRPN, C1QTNF4, NDUFB6, NUDT5, RPLP2, NME1, PAGE4,
NKIRAS2, PKIG, ING4, TMSB4XP4, ANAPC11, POLD2, COMMD3-BMI1, WDR46, MZT2B, DTX1, LHPP, PPP5C, HIGD2A, NOSIP, PSMD9, RANGRF, RPL26L1, PLPP1, DGCR6L, RNF7, CCDC51, TARBP2, HAGHL, ZMAT5, TMEM11
